# aldosterone biosynthetic process

Organism: Mus musculus
Source: Gene Ontology annotations
Aspect: biological process
Evidence codes: IBA biological aspect of ancestor; IDA direct assay; IEA electronic annotation; ISO sequence orthology

The chemical reactions and pathways resulting in the formation of aldosterone, a corticosteroid hormone that is produced by the zona glomerulosa of the adrenal cortex and regulates salt (sodium and potassium) and water balance.

Genes annotated directly (3):
- Cacna1h (calcium channel, voltage-dependent, T type, alpha 1H subunit): involved in, ISO
- Cyp11b1 (cytochrome P450, family 11, subfamily b, polypeptide 1): involved in, ISO; IEA
- Cyp11b2 (cytochrome P450, family 11, subfamily b, polypeptide 2): acts upstream of or within, IDA PMID:1686470; IDA PMID:8645611 | involved in, IBA; IEA

Identifier: GO:0032342
Parent terms: is a C21-steroid hormone biosynthetic process; is a mineralocorticoid biosynthetic process; is a aldosterone metabolic process; is a primary alcohol biosynthetic process; is a ketone biosynthetic process; is a aldehyde biosynthetic process; is a olefinic compound biosynthetic process
